CBX8 (chromobox 8) (part 2 of 2)
Homo sapiens, GTRD 20.06

Method: at least one ChIP-seq meta-cluster of the factor in the promoter, -1000 to +100 bp from the transcription start site

Bound genes, continued:
ENSG00000283189 ENSG00000283251 ENSG00000283299 ENSG00000283376 ENSG00000283491 ENSG00000283529 ENSG00000283554 ENSG00000283675 ENTPD1 ENTPD8 ENTREP1 ENTREP2 EOLA2-DT EOMES EPB41L3 EPB41L4A EPB42 EPC2 EPHA1 EPHA3 EPHB1 EPHB3 EPM2A-DT EPSTI1 ERAL1
ERCC5 ERCC6 ERCC6L2 ERG ERI3 ERICH1 ERICH6B ERMN ERN2 ESAM ESAM-AS1 ESR1 ESR2 ESRP1 ESRRA ESRRG ESYT3 ETFA ETNPPL ETV3L ETV5 ETV7 EVX1 EVX1-AS EVX2
EWSAT1 EWSR1 EXD1 EXOC2 EXOC4 EXOC6B EXPH5 EYA3 EZR F11 F13A1 F3 FA2H FABP12P1 FAM107B FAM120B FAM131B FAM149A FAM151B FAM161A FAM163B FAM167A FAM167A-AS1 FAM174B FAM180B
FAM186A FAM187A FAM216B FAM21EP FAM222A-AS1 FAM222B FAM228B FAM234B FAM238A FAM242A FAM3C FAM41C FAM47E FAM47E-STBD1 FAM78A FAM87A FAM8A1 FANCD2 FANCG FANCI FAR2 FASTKD1 FAT1 FBLIM1 FBXL2
FBXL20 FBXO15 FBXO16 FBXO28 FBXO3 FBXO31 FBXO32 FBXO33 FBXO34 FBXO34-AS1 FBXO38 FBXW10 FBXW2 FBXW7 FCER2 FCHSD2 FCRL5 FDPSP9 FDX2 FECH FEM1B FENDRR FER1L5 FERMT1 FERMT2
FEZF1 FEZF1-AS1 FEZF2 FGD3 FGD5 FGD6 FGF10-AS1 FGF14 FGF2 FGF5 FGFR1 FGFR4 FGL2 FHAD1 FHL1 FHL2 FIG4 FIGNL2-DT FILIP1 FJX1 FKBP9 FLNB FLNC-AS1 FLT3 FLT4
FLVCR2 FN1 FNDC3B FNDC4 FOSL2 FOXA1 FOXB1 FOXD1 FOXD3 FOXD3-AS1 FOXF2-DT FOXG1 FOXI3 FOXJ3 FOXN1 FOXN3 FOXN4 FOXO3 FOXP1 FOXP2 FOXP4 FOXP4-AS1 FOXRED2 FRAS1 FRMD4A
FRMD4B FRMD5 FRMPD1 FRMPD2 FRMPD3 FRY FRZB FST FSTL3 FSTL4 FTCDNL1 FTH1P22 FTO FUBP3 FUNDC2 FXYD6-AS1 FYN FYRD1 FZD6 FZR1 GAA GAB1 GAB2 GABARAPL3 GABBR2
GABRA5 GABRB1 GAGE13 GAL3ST3 GALM GALNT1 GALNT15 GALNT16 GALNT5 GALNT6 GALT GANC GAPDH GAPLINC GARNL3 GAS1 GAS2 GAS2L3 GASK1A GATA2 GATA3 GATA3-AS1 GATA4 GATA6 GATA6-AS1
GATAD2B GATM GBA1LP GBP1 GBP3 GBX2-AS1 GC GCA GCH1 GCLC GCLM GCNT2 GDAP1L1 GEM GEMIN6 GET1 GET1P1 GFI1 GFOD1 GFY GGN GGTA1 GHRH GIMAP6 GJA4
GJB2 GJB6 GJD4 GLB1L2 GLB1L3 GLCE GLIPR2 GLIS1 GLS GLT8D2 GLUL GLULP4 GMDS GMEB1 GMNN GMPR2 GNA15-DT GNAI2 GNAI2P2 GNAL GNAO1 GNAO1-DT GNAS GNAS-AS1 GNB1L
GNG11 GNG12-AS1 GNG2 GNG7 GNGT2 GNL2 GNLY GNRHR2 GOLGA2 GOLGA5 GOLGA8A GOLM1 GON4L GORAB GORAB-AS1 GOT2 GPAT2P2 GPATCH2L GPATCH8 GPC3 GPC5 GPC6 GPHN GPM6B GPNMB
GPR101 GPR171 GPR176 GPR31 GPR4 GPRC5B GPRIN2 GPX8 GRAMD1C GREB1 GREB1L GRHL2 GRHL2-DT GRHL3 GRIA3 GRID1-AS1 GRINA GRIP2 GRK1 GRM4 GRM8 GRM8-AS1 GSAP GSC GSR
GSTK1 GTF3C5 GTPBP1 GUCY1B2 GULP1 GUSBP5 GXYLT2 GYG2P2 H1-7 H4C13 H4C2 H4C3 H4C4 H4C5 H4C6 H4C8 HACE1 HAGLR HAND2-AS1 HAS3 HAUS7 HBS1L HCCAT5 HCG18 HCG25
HCP5 HDAC5 HDGFL3 HDHD5 HECTD3 HECW1 HECW2 HELLS HERC6 HES2 HESX1 HEXB HEXIM1 HEY2 HHEX HHIP HHIP-AS1 HIF1AN HIPK1 HIPK1-AS1 HIRA HISLA HIST2H2AA3 HIVEP3 HK3
HLA-A HLA-B HLA-DMA HLA-DMB HLA-H HLCS HLX HM13 HMBOX1 HMG20A HMGB1P49 HMGB1P50 HMGB3P16 HMGB3P18 HMGB3P31 HMGN1P12 HMGN1P9 HMOX2 HNF1B HNF4A-AS1 HNRNPA1 HNRNPA1P45 HNRNPH3 HNRNPR HNRNPUL1
HOMER2 HOOK1 HOOK2 HOPX HORMAD2 HOTAIR HOTAIRM1 HOXA-AS3 HOXA10-AS HOXA11-AS HOXA13 HOXA3 HOXA4 HOXA6 HOXA7 HOXA9 HOXB-AS1 HOXB13 HOXB3 HOXB4 HOXB5 HOXB8 HOXC-AS1 HOXC13 HOXC4
HOXC6 HOXC9 HOXD10 HOXD11 HOXD12 HOXD13 HOXD3 HOXD8 HPCAL4 HPF1 HPGD HPSE2 HRCT1 HRH1 HRK HS6ST3 HSD17B11 HSPD1P10 HSPE1P24 HTR3A HTR3C HTR3D HTR7 HTT HUWE1
ICE1 IDH1 IDO1 IDS IER2 IFFO2 IFRD1 IFT25 IFTAP IGDCC4 IGF1R IGF2BP3 IGFBP5 IGFL2 IGFLR1 IGHV3-41 IGLL5 IGLV1-44 IGLV1-47 IGLV2-11 IGLV2-23 IGLV3-12 IGLV3-15 IGLV3-16 IGLV3-21
IGLV3-25 IGLV7-43 IGLVI-42 IGSF3 IKBKE IKZF3 IKZF4 IL15RA IL17D IL17F IL17RD IL1R2 IL21R IL21R-AS1 IL36G IL5 IL5RA IL6R ILDR2 ILKAP ILRUN-AS1 IMP3P2 INAVA ING3 INO80
INO80C INSM2 INTS10 INTS6-AS1 INTS7 INTS9 INTU IPCEF1 IPO5 IPO8 IQCA1-AS1 IQCB1 IQGAP1 IQSEC3 IRAG2 IRAK1BP1 IRAK3 IREB2 IRF5 ISG20 ISL2 ITGA1 ITGA2B ITGA5 ITGAD
ITGB2 ITGB5 ITGB8 ITIH2 ITIH5 ITPK1 ITPR3 ITSN1 JAG1 JAM2 JAML JAZF1 JCAD JCHAIN JPH2 JUP KAAG1 KANK1 KANSL1L KATNAL2 KATNB1 KAZALD1 KAZN KBTBD11 KCNB1
KCNG3 KCNIP2-AS1 KCNJ10 KCNK4 KCNMB1 KCNN2 KCNN3 KCNQ5 KCNT1 KCTD1 KCTD10 KCTD17 KCTD19 KCTD3 KDM5A KDM7A KDSR KHDRBS1 KHK KIAA0087 KIAA2012 KIF13A KIF17 KIF18A KIF1A
KIF1B KIF25 KIF26B KIF26B-AS1 KIFC3 KIR2DL4 KIRREL2 KITLG KLF14 KLF15 KLF17 KLF2-DT KLF4 KLF5 KLF7 KLHDC10 KLHDC8A KLHL2 KLHL21 KLHL22 KLHL3 KLHL35 KLK2 KLK4 KLK6
KLRD1 KMO KMT5A KMT5B KMT5C KNTC1 KREMEN1 KRT18P16 KRT18P48 KRT224P KRT34 KRT8P47 KRTAP1-5 KRTAP10-3 KRTAP10-7 KRTAP2-1 KRTAP2-4 KRTAP5-4 L3MBTL4 LACTB2 LAIR1 LAIR2 LAMA1 LAMA3 LAMB4
LAMC3 LAX1 LBX1-AS1 LCK LDC1P LDHAL6B LDLRAD1 LDLRAD4 LECT2 LEF1 LEF1-AS1 LEMD1 LENG8 LENG8-AS1 LEPR LERFS LETM1P1 LGALS2 LGALS3BP LGI1 LGI3 LGR5 LHX1 LHX1-DT LHX2
LHX6 LHX8 LHX9 LIFR LIG3 LILRA6 LIMS2 LIN28B LIN28B-AS1 LIN7B LIN9 LINC-PINT LINC00112 LINC00165 LINC00189 LINC00200 LINC00222 LINC00237 LINC00254 LINC00466 LINC00479 LINC00517 LINC00543 LINC00559 LINC00570
LINC00574 LINC00575 LINC00620 LINC00635 LINC00654 LINC00685 LINC00856 LINC00862 LINC00867 LINC00869 LINC00910 LINC00917 LINC00945 LINC00964 LINC00996 LINC01010 LINC01108 LINC01133 LINC01145 LINC01210 LINC01228 LINC01258 LINC01260 LINC01290 LINC01305
LINC01391 LINC01396 LINC01399 LINC01426 LINC01460 LINC01511 LINC01551 LINC01558 LINC01586 LINC01627 LINC01635 LINC01637 LINC01641 LINC01668 LINC01699 LINC01700 LINC01746 LINC01805 LINC01873 LINC01904 LINC01923 LINC01944 LINC01961 LINC01979 LINC02015
LINC02028 LINC02054 LINC02057 LINC02068 LINC02076 LINC02080 LINC02115 LINC02139 LINC02181 LINC02186 LINC02202 LINC02230 LINC02245 LINC02299 LINC02349 LINC02395 LINC02443 LINC02487 LINC02532 LINC02587 LINC02593 LINC02594 LINC02608 LINC02609 LINC02612
LINC02673 LINC02685 LINC02709 LINC02743 LINC02753 LINC02754 LINC02762 LINC02774 LINC02798 LINC02823 LINC02843 LINC02860 LINC02901 LINC02909 LINC02930 LINC02949 LINC02980 LINC03002 LINC03013 LINC03042 LINC03051 LINC03093 LINC03135 LINGO1 LITAF
LIX1 LIX1L-AS1 LMBR1L LMF1 LMO3 LMO7 LMOD3 LNC-LBCS LNPEP LOC100129434 LOC100131041 LOC100133252 LOC100288510 LOC100288637 LOC100289470 LOC100419775 LOC100420790 LOC100421094 LOC100421347 LOC100421782 LOC100422287 LOC100422319 LOC100507250 LOC100533679 LOC100652967
LOC100887072 LOC101926964 LOC101927164 LOC101927237 LOC101927914 LOC101928230 LOC101928499 LOC101928924 LOC101929566 LOC102723305 LOC102723834 LOC102724710 LOC102724877 LOC105370532 LOC105370791 LOC105370921 LOC105371430 LOC105371757 LOC105371856 LOC105372558 LOC105372710 LOC105373411 LOC105374971 LOC105375448 LOC105375589
LOC105375610 LOC105376429 LOC105376567 LOC105379327 LOC107984948 LOC107985532 LOC107986768 LOC124900193 LOC124900201 LOC124900205 LOC124900236 LOC124900246 LOC124900247 LOC124900261 LOC124900263 LOC124900275 LOC124900314 LOC124900334 LOC124900378 LOC124900428 LOC124900453 LOC124900470 LOC124900472 LOC124901165 LOC124901221
LOC124901509 LOC124901619 LOC124901990 LOC124902013 LOC124902964 LOC124903037 LOC124903372 LOC124903619 LOC124903852 LOC124904048 LOC124904403 LOC124904546 LOC124904686 LOC124904715 LOC124904778 LOC124904802 LOC124904965 LOC124905012 LOC124906002 LOC124906195 LOC124906209 LOC284798 LOC389199 LOC390251 LOC391092
LOC401703 LOC441179 LOC645482 LOC729654 LONP1 LONRF1 LORICRIN LOXL2 LPAR3 LPCAT2BP LPL LRAT LRFN3 LRFN5 LRIT3 LRP10 LRP4 LRR1 LRRC1 LRRC14 LRRC15 LRRC37A17P LRRC37A3 LRRC37A5P LRRC37A6P
LRRC37A7P LRRC43 LRRC49 LRRC71 LRRFIP2 LRRK1 LRSAM1 LSINCT5 LSM14A LTB LTBR LTN1 LUNAR1 LURAP1 LURAP1L LUZP1 LY6K LYLDT1 LYPD1 LYPD5 LYPD8 LYST-AS1 LYVE1 LZTR1 M1AP
MAB21L1 MACF1 MACROH2A2 MAD1L1 MAGEA11 MAGED2 MAGEF1 MAGI2 MAGI3 MAML3 MAN2A1 MAN2A2 MANEA-DT MANEAL MANSC4 MAP1LC3B MAP1S MAP3K1 MAP3K11 MAP3K13 MAP3K15 MAP3K19 MAP3K20 MAP3K7CL MAP3K8
MAP4K5 MAP7 MAPDA MAPKAP1 MAPRE2 MAPT MARCHF10 MARCHF10-DT MARCHF3 MARCHF4 MARCKS MARK1 MARS1 MARVELD3 MASP1 MAST1 MAST4 MATCAP2 MATN2 MB MBD5 MBL1P MBP MCC MCCC1
MCF2L MCIDAS MCOLN3 MCTP1 MDGA1 MECOM MED11 MED12L MED15 MED15P5 MED18 MED19 MED24 MED26 MED6 MEF2C-AS2 MEGF10 MEGF11 MEGF8 MEIKIN MEIOB MEOX1 MET Metazoa_SRP METTL24
METTL2A METTL4 METTL5 MFAP5 MFNG MFRP MFSD2A MFSD6 MGAT1 MGAT4A MGAT4EP MGAT5B MIA3 MICU3 MIDEAS MIER3 MIP MIR1-1HG MIR10B MIR1203 MIR124-2HG MIR1244-3 MIR1293 MIR1537 MIR17HG
MIR1915 MIR1915HG MIR196A1 MIR2113HG MIR2276 MIR3142 MIR3145 MIR335 MIR34C MIR3621 MIR3665 MIR3677 MIR378B MIR378F MIR4251 MIR4258 MIR4270 MIR4300HG MIR4301 MIR4466 MIR4477A MIR449C MIR4518 MIR4696 MIR4729
MIR4783 MIR4790 MIR5008 MIR548AL MIR5689HG MIR5694 MIR5695 MIR5696 MIR6068 MIR6071 MIR6086 MIR6131 MIR649 MIR6512 MIR6891 MIR7845 MIR8087 MIR9-1 MIR9-1HG MIR9-3HG MIR941-1 MIR941-2 MIR941-3 MIR941-4 MIR941-5
MKLN1 MKRN1 MKRN3 MLF1 MLF1-DT MLKL MLYCD MMP11 MMP28 MN1 MNX1 MOB3C MOG MORN3 MPHOSPH6 MPND MPP2 MPPE1 MPPE1P2 MPPED2 MPZL1 MPZL2 MRC1 MRC2 MREGP1
MRFAP1 MRI1 MRPL16 MRPL27 MRPL32 MRPL34 MRPL43 MRPL51 MRPL57 MRPL57P1 MRPS16 MSC MSC-AS1 MSGN1 MSH2 MSI1 MSRB2 MSRB3 MST1L MSX1 MSX2 MT-CYB MT-ND1 MT-ND2 MT-ND4
MT-ND4L MT-ND5 MT-ND6 MT-RNR1 MT-TA MT-TC MT-TE MT-TF MT-TH MT-TI MT-TL1 MT-TL2 MT-TM MT-TN MT-TP MT-TR MT-TS2 MT-TT MT-TY MT1A MT1E MT1HL1 MT1M MT2A MTCH1
MTCH2 MTCH2P3 MTCO1P4 MTCO1P7 MTCO2P4 MTCO2P7 MTCO3P12 MTCO3P46 MTCYBP18 MTCYBP21 MTCYBP35 MTCYBP6 MTERF4 MTF2 MTFR1 MTMR6 MTND3P8 MTND4LP11 MTND4LP21 MTND4P24 MTND5P1 MTND5P11 MTND5P29 MTND5P33 MTND5P8
MTND6P21 MTND6P24 MTND6P3 MTND6P33 MTND6P4 MTPN MTR MTRES1 MTUS2 MTX2 MVB12B MVP MX1 MX2 MXRA8 MYBPC1 MYCBPAP MYH11 MYH14 MYH9 MYH9-DT MYL12A MYL2 MYL3 MYO10
MYO15A MYO1E MYO3B MYOF MYOM1 MYOM2 MYOZ3 MYRFL MYT1 NAA38 NAALAD2 NACAP5 NADK2 NAGK NAGPA-AS1 NAP1L1P1 NAPB NARS2 NASP NAT10 NAT16 NAV2 NAXE NBEA NBEAL1
NBPF1 NCAM1 NCAM1-AS2 NCAPD2 NCBP3 NDEL1 NDNF NDP NDRG4 NDST1 NDST4 NDUFA12 NDUFA3 NDUFB2 NDUFB2-AS1 NDUFS7 NEB NECAB2 NECTIN1 NECTIN3 NEDD4L NEDD8 NEDD8-MDP1 NEDD9 NEFL
NEIL1 NEK11 NEK3 NELFE NEMP2-DT NEO1 NEU1 NEURL3 NEURL4 NEUROG2 NF1 NFASC NFE2L1 NFE2L2 NFIA NFIB NFIB-AS1 NFIL3 NFKB2 NFKBIL1 NFRKB NGEF NGFR NGFR-AS1 NHEJ1
NHLH2 NHSL1 NICN1 NID2 NIFKP1 NIFKP3 NIN NKD2 NKIRAS1 NKX2-1 NKX2-2 NKX2-4 NKX2-6 NKX3-2 NLRC5 NLRP12 NLRP4 NME4 NMRAL1 NMRK2 NOA1 NOL4 NOP10 NOP58 NOS1AP
NOS2 NOVA1 NOX5 NPAS2 NPHP1 NPHS1 NPLOC4 NPM2 NPNT NPR1 NPRL2 NPRL3 NPTX1 NR1H2 NR2E1 NR2F1 NR2F1-AS1 NR2F2 NR3C2 NR5A1 NR5A2 NR6A1 NRBP1 NRCAM NRF1
NRG2 NRG4 NRIP3-DT NRN1 NRP2 NRXN2 NSA2 NSD3 NSL1 NSMAF NT5C NT5C1A NTN4 NUAK2 NUB1 NUBPL NUCB2 NUCKS1P1 NUDCD3 NUDT19P5 NUDT19P6 NUDT6 NUFIP1 NUP107 NUP214
NUP42 NUP58 NUP93 NUTM1 NWD1 NXN NXNL1 NXPH4 NXT2 OAS3 OASL OBI1 OBP2B OBSL1 OCIAD1 OCLN ODAD2 OGA OGDH OLFM1 OLFML2B OLIG3 OLR1 OOEPP2 OOSP2
OPN5 OR10P1 OR11A1 OR11L1 OR1F12P OR2B7P OR2J2 OR4D2 OR4F14P OR4F15 OR4R3P OR52A1 OR52J3 OR5AK2 OR7C1 OR7E110P OR7E158P OR7E23P OR7E47P OR7E59P OR7E99P ORC4 ORC5 OSBP2 OSBPL10
OSBPL1A OSCAR OSCP1 OSGEP OSGEPL1 OSR1 OSR2 OSTM1 OTP OTUD7A OTULINL OTX1 OTX2 OVOL2 OXCT1 OXLD1 OXR1 OXTR P2RX6 P2RX7 P3H4 P4HA2 P4HB PACC1 PACRG
PACRG-AS3 PADI2 PAEPP1 PAFAH1B2 PAK1 PAK4 PAM PANK2 PAPLN PARP10 PARP11 PARP8 PAWRP1 PAX1 PAX2 PAX6 PAX7 PAX9 PBLD PBX1 PBX3 PCBP1-AS1 PCBP2 PCDHGA11 PCDHGA7
PCDHGC4 PCED1B PCK1 PCM1 PCNX3 PCOLCE2 PCSK6 PCYOX1 PDCD10 PDCD2L PDE11A-AS1 PDE1C PDE3B PDE4B PDE6D PDE7B-AS1 PDE9A PDE9A-AS1 PDGFRA PDIA6 PDK1 PDK2 PDK3 PDLIM1 PDPN
PDRG1 PDX1 PDZD2 PDZD7 PDZD9 PDZK1 PEAK1 PELO PERM1 PEX11B PFN2 PGA5 PGAM1P5 PGAP4 PGCKA1 PGK1 PGM2L1 PGM5 PGPEP1L PGR PGRMC1 PHACTR1 PHACTR3 PHC2 PHF10
PHF12 PHF19 PHF20 PHF21A PHF21B PHF24 PHGDH PHIP PHKB PHLDB1 PHLDB2 PHLPP2 PHOX2B PHOX2B-AS1 PI4KA PI4KB PIANP PIAS3 PIEZO1 PIEZO2 PIGA PIGK PIH1D1 PIK3C2B PIK3CD
PIK3R1 PIKFYVE PIMREG PIN4 PIP4K2A PIP4K2C PIPOX PISD PITPNC1 PITX1 PITX1-AS1 PITX2 PIWIL2 PKD1L2 PKD1L3 PKD2L1 PKIB PKIG PKN2-AS1 PKNOX1 PKNOX2-AS1 PKP1 PKP2 PKP4-AS1 PLA2G1B
PLA2G2C PLA2G4C PLA2G4D PLA2G5 PLAC9 PLAC9P1 PLAGL1 PLAUR PLCH2 PLEC PLEKHA6 PLEKHA7 PLEKHB1 PLEKHG1 PLEKHG3 PLEKHG4B PLEKHG5 PLEKHO1 PLG PLPP1 PLXDC1 PLXDC2 PLXNA2 PLXNC1 PM20D2
PMEPA1 PMPCB PMVK PNMA6F PNMA8B PNMA8C PNOC PNP PNPLA3 PNRC2 POC1A PODN PODXL PODXL2 POGK POGZ POLDIP3 POLE4P1 POLG POLN POLR1A POLR2B POLR2E POLR2H POLR3C
POLR3F POM121 POM121C POPDC1-AS1 POU2AF2 POU2F1 POU2F2 POU2F3 POU3F3 POU4F1 POU6F2 PP12613 PPARD PPARG PPFIA1 PPFIA2-AS1 PPFIA3 PPFIBP1 PPFIBP2 PPL PPM1F PPM1H PPM1K PPM1L PPME1
PPP1R12B PPP1R12C PPP1R13B PPP1R14D PPP1R1A PPP1R21 PPP1R36 PPP1R3B PPP1R42 PPP1R9A-AS1 PPP2CA PPP2R1A PPP2R2B PPP2R2C PPP2R5C PPP2R5CP PPP4R4 PPP6R2 PRAC1 PRAC2 PRAMENP PRDM1 PRDM13 PRDM14 PRDM16-DT
PRDM2 PRDM5 PRDM6-AS1 PRDM7 PRDX1 PRELID3A PREP PRICKLE1 PRKAB1-AS1 PRKAG2 PRKAR2B PRKCE PRKCG PRKCH PRKCZ PROM1 PROX1 PROX2 PRPF18 PRR14 PRR15L PRR5L PRR7 PRRG1 PRRT4
PRRX2-AS1 PRSS22 PRSS3 PRSS42P PRTG PRXL2A PSMA2 PSMA4 PSMA6P3 PSMB6 PSMB9 PSMD12 PSMD7-DT PSMD8P1 PSMG4 PSTPIP2 PTCD3 PTENP1 PTER PTGER2 PTGER4 PTGES3 PTGS2 PTH1R PTK7
PTMA PTP4A2 PTPA PTPN11 PTPN13 PTPN14 PTPN21 PTPRD PTPRM PTPRU PTTG1 PTTG1IP PUM1 PURA PXDC1 PXK PXN-AS1 PYDC1 PYGO1 QRFP QSOX2 R3HCC1 R3HDML-AS1 RAB11FIP4 RAB11FIP5
RAB15 RAB26 RAB31 RAB3B RAB3C RAB42 RAB9B RABEP2 RAD50 RADX RAET1E RAET1L RAF1 RALGPS1 RANBP1 RANBP2 RANBP3L RAPGEF4 RAPGEF4-AS1 RAPH1 RASAL2-AS1 RASGRF1 RASGRP3 RASSF2 RASSF4
RASSF8 RBBP4 RBBP5 RBBP6 RBCK1 RBFOX1 RBFOX3 RBIS RBM20 RBM23 RBM27 RBM27-POU4F3 RBM28 RBM5 RBMS2 RBMS3-AS3 RBP4 RBPMS RBPMS-AS1 RBSN RCAN1 RCAN3 RCC1 RCC1L RCN1
RDH8 RDM1P5 RDXP1 REPIN1 RERE REST REXO2 RFFL RFPL1 RFTN1 RFTN2 RFX1 RGL3 RGMA RGN RGS12 RGS17 RGS22 RHBDF2 RHBDL3 RHOBTB1 RIGI RIIAD1 RIMKLB RINT1
RIPOR2 RIPOR3 RIT1 RLBP1 RLF RMDN2 RMDN3 RMP24 RN7SKP11 RN7SKP118 RN7SKP155 RN7SKP157 RN7SKP202 RN7SKP299 RN7SKP3 RN7SKP55 RN7SL147P RN7SL149P RN7SL203P RN7SL220P RN7SL25P RN7SL284P RN7SL320P RN7SL346P RN7SL359P
RN7SL408P RN7SL432P RN7SL445P RN7SL446P RN7SL451P RN7SL478P RN7SL525P RN7SL741P RN7SL774P RN7SL784P RN7SL843P RN7SL845P RNA5SP140 RNA5SP152 RNA5SP18 RNA5SP202 RNA5SP242 RNA5SP243 RNA5SP247 RNA5SP330 RNA5SP373 RNA5SP40 RNA5SP432 RNA5SP442 RNA5SP476
RNA5SP490 RNA5SP492 RNA5SP493 RNA5SP74 RNASE8 RNASEH1P1 RND1 RNF115 RNF125 RNF133 RNF149 RNF17 RNF180 RNF183 RNF186-AS1 RNF187 RNF19B RNF2 RNF20 RNF207 RNF212 RNF213 RNF220 RNF5 RNF8
RNH1 RNU1-151P RNU1-64P RNU1-65P RNU1-7P RNU1-84P RNU1-94P RNU11 RNU5A-1 RNU5E-9P RNU6-1 RNU6-1036P RNU6-1080P RNU6-1084P RNU6-1086P RNU6-1113P RNU6-1227P RNU6-1272P RNU6-1322P RNU6-178P RNU6-179P RNU6-19P RNU6-211P RNU6-222P RNU6-223P
RNU6-25P RNU6-268P RNU6-276P RNU6-281P RNU6-341P RNU6-403P RNU6-409P RNU6-433P RNU6-464P RNU6-532P RNU6-570P RNU6-572P RNU6-612P RNU6-63P RNU6-669P RNU6-70P RNU6-714P RNU6-724P RNU6-728P RNU6-743P RNU6-744P RNU6-748P RNU6-75P RNU6-784P RNU6-939P
RNU6-947P RNU6-984P RNU6ATAC RNU6ATAC32P RNU7-14P RNU7-153P RNU7-21P RNU7-27P RNU7-67P RNU7-81P RNVU1-6 RNY3 ROBO2 ROBO3 ROBO4 ROCK1 ROPN1L RORA RORA-AS1 RORC RPA2 RPA3 RPL10P18 RPL11 RPL11P5
RPL12 RPL13AP19 RPL15P4 RPL17 RPL17-C18orf32 RPL18AP16 RPL18P11 RPL19P1 RPL19P14 RPL19P15 RPL19P9 RPL21P26 RPL21P31 RPL21P35 RPL21P69 RPL22L1 RPL23 RPL23A RPL23AP12 RPL23AP77 RPL23AP80 RPL23AP91 RPL26P23 RPL26P30 RPL26P8
RPL30P12 RPL31 RPL31P13 RPL31P55 RPL32P23 RPL32P4 RPL34P16 RPL34P27 RPL34P35 RPL36AP18 RPL36AP41 RPL36AP47 RPL37P14 RPL5P24 RPL6P1 RPL6P31 RPL7AP26 RPL7AP33 RPL7AP34 RPL9P18 RPL9P27 RPLP0 RPLP0P2 RPS10 RPS10-NUDT3
RPS10P6 RPS12P7 RPS13P8 RPS15AP26 RPS15AP35 RPS18 RPS18P12 RPS26 RPS27AP12 RPS27AP19 RPS27AP6 RPS29 RPS29P10 RPS2P46 RPS2P54 RPS3A RPS3AP36 RPS3AP53 RPS4XP10 RPS4XP13 RPS4XP6 RPS6KA2 RPS7 RPS7P1 RPS7P7
RPSAP18 RPSAP47 RPSAP54 RPSAP7 RRAD RRAS2 RRN3 RRN3P1 RRP15 RSPH3 RSPO2 RSRC1 RSRC2 RSRP1 RTKN2 RTL10 RTN4R RUFY3 RUNX2 RUNX3 RUSC2 RUVBL1 RYR3 S100A10 S100A4
S100P S1PR1 SAA4 SACM1L SAG SALL2 SAMD11 SAMD9 SAMTOR SAP30L SAR1B SASH1 SBF1P1 SBF2 SBSPON SC5D SCAPER SCARA5 SCARF2 SCAT1 SCD5 SCG5 SCG5-AS1 SCGB1D4 SCGB2A1
SCIN SCMH1 SCML4 SCN2B SCN4B SCN5A SCN8A SCP2 SCTR SCUBE2 SDC2 SDHAF3 SDHAP2 SEC13 SEC22B SECISBP2L SEH1L SEL1L2 SELENOH SEMA3A SEMA3C SEMA5A SEMA5B SEMG2 SENP2
SEPTIN11 SEPTIN3 SEPTIN4 SEPTIN9 SERF2 SERGEF SERINC1 SERINC2 SERP1 SERPINE1 SERPINE3 SERPING1 SERPINI1 SERTAD3 SERTAD3-AS1 SESTD1 SEZ6L2 SF3A3 SF3B3 SFMBT2 SFPQ SFRP2 SFTA2 SFTPC SFXN1
SGK1 SGMS1 SGPP1 SGTB SH2B2 SH2D5 SH3BGRL2 SH3GLB1 SH3RF1 SH3RF2 SHANK2 SHC1 SHC4 SHCBP1L SHD SHE SHF SHH SHISAL2B SHOX2 SHQ1 SIAH2 SIAH3 SIDT1 SIGLECL1
SIM1 SIM2 SIN3A SINHCAF SINHCAFP3 SIRPG SIX1 SIX3-AS1 SIX5 SIX6 SKAP1-AS2 SKAP2 SKIC2 SKIDA1 SKOR2 SLAIN1 SLC10A7 SLC12A4 SLC12A8 SLC13A2 SLC13A4 SLC14A1 SLC15A3 SLC16A10 SLC17A2
SLC17A6 SLC17A8 SLC17A9 SLC18A2-AS1 SLC1A2-AS2 SLC1A3 SLC22A14 SLC22A15 SLC22A16 SLC22A23 SLC22A5 SLC22A7 SLC22A8 SLC25A3 SLC25A36 SLC25A42 SLC25A5P1 SLC26A3 SLC26A4 SLC26A5 SLC29A4 SLC2A14 SLC2A6 SLC30A3 SLC32A1
SLC35A5 SLC35B2 SLC35D1 SLC35G1 SLC37A1 SLC38A1 SLC38A3 SLC38A7 SLC38A8 SLC38A9 SLC39A11 SLC39A12-AS1 SLC39A14 SLC39A8 SLC43A3 SLC4A10 SLC4A1AP SLC4A8 SLC4A8-AS1 SLC52A1 SLC5A10 SLC60A2 SLC6A12 SLC6A13 SLC6A17-AS1
SLC7A6 SLC7A9 SLC8B1 SLC9A3P3 SLC9A6 SLC9A7 SLC9B2 SLC9C2 SLCO6A1 SLED1 SLFN11 SLFN12 SLFN12L SLFN13 SLITRK3 SMAD1 SMAD3 SMAD7 SMARCA1 SMARCA2 SMARCB1 SMARCD3 SMCO1 SMCO4 SMG1P4
SMG6 SMIM10L2B SMIM11P2 SMIM12 SMIM14 SMIM30 SMIM43 SMPD4P1 SMU1 SMUG1 SMYD4 SNAP29 SNAP91 SNAPC5P1 SNCA SNCB SNED1 SNHG12 SNHG29 SNHG3 SNORA16A SNORA21 SNORA40C SNORA77B SNORD118
SNORD13 SNORD42B SNORD58A SNORD58B SNORD59A SNRPE SNX17 SNX25 SOBP SORBS2 SOSTDC1 SOWAHA SOX13 SOX17 SOX21 SOX21-AS1 SOX5 SOX6 SOX7-AS1 SOX9-AS1 SP2 SP3 SP6 SP8 SPAG1
SPAG6 SPATA13 SPATA22 SPATA24 SPATA31F3 SPATA7 SPATS2 SPECC1 SPI1 SPICP3 SPINK4 SPINK7 SPNS1 SPNS3 SPOCD1 SPON1 SPOP SPPL3 SPRED3 SPRR2E SPRY1 SPSB1 SPTAN1 SPTB SPTBN2
SPTLC1 SREK1IP1P2 SRGAP3 SRPK2 SRPRB SRRM1 SRSF10 SRSF7 SSBP1 SSH1 SSPN SSR1 SSR1P1 SSRP1 SSX9P ST3GAL5 ST3GAL6 STARD13 STAU1 STAU2-AS1 STC2 STEAP2 STK17A STK24 STK3
STK32B STK33 STK39 STK40 STKLD1 STPG1 STRIP1 STUM STX10 STX3 STX7 STX8 STXBP2 STXBP5L SUB1 SULT1C2 SULT1C5P SULT2B1 SULT6B1 SUPT7L SUPV3L1 SURF6 SV2B SVOPL SWI5
SYBU SYCE2 SYCP1 SYF2 SYNE1 SYNGR1 SYPL2 SYS1 SYS1-DBNDD2 SYT17 SYT7 SYTL2 TAAR3P TAB2 TACC1 TACC2 TAF10 TAF12 TAF15 TAF4B TAF5LP1 TAFA2 TAFA3 TAGLN3 TAL1
TANC1 TANC2 TANGO2 TANGO6 TARBP1 TARID TAS2R7 TASOR2 TAT TATDN3 TAX1BP1 TBC1D1 TBC1D16 TBC1D32 TBC1D4 TBC1D8 TBC1D8-AS1 TBCD TBL1X TBL1XR1 TBR1 TBX1 TBX2 TBX20 TBX3
TBX5 TBX5-AS1 TBXAS1 TC2N TCEAL1 TCEAL7 TCEAL8 TCF12 TCF15 TCF7L2 TCL1A TDRD10 TDRD12 TDRD9 TECPR2 TECRP2 TEKT1 TEKT5 TENM3 TEX14 TEX26-AS2 TEX38 TFAP2A TFAP2E-AS1 TFB1M
TFDP1 TFIP11 TFIP11-DT TFPI2 TGFBR3 TGM7 TGOLN2 TGS1 THBS2 THBS4 TIA1 TIAM1 TIAM2 TIE1 TIGAR TIGD2 TIMELESS TIMM21 TIMP2 TIMP3 TINAGL1 TIPIN TJAP1 TJP1 TK2
TLCD3B TLCD5 TLK2 TLL1 TLN2 TLNRD1 TLR1 TLR3 TLX1 TLX2 TLX3 TM2D3 TM6SF1 TM7SF3 TMA7 TMBIM4 TMBIM7P TMC1 TMC2 TMC5-AS1 TMCC1 TMCC2 TMCC3 TMCO4 TMCO6
TMEFF2 TMEM106B TMEM106C TMEM114 TMEM125 TMEM130 TMEM132A TMEM140 TMEM143 TMEM14B-DT TMEM151B TMEM158 TMEM168 TMEM176A TMEM176B TMEM178A TMEM184A TMEM185A TMEM191A TMEM192 TMEM201 TMEM221 TMEM232 TMEM233 TMEM237
TMEM243 TMEM254 TMEM266-AS1 TMEM40 TMEM45A TMEM51 TMEM51-AS1 TMEM52B TMEM63C TMEM64 TMEM68 TMEM71 TMEM72-AS1 TMEM86A TMIE TMOD1 TMPRSS11B TMPRSS3 TNFRSF10A TNFRSF10A-DT TNFRSF10C TNFRSF17 TNFRSF19 TNFRSF9 TNIP3
TNK2 TNN TNNI1 TNNT2 TNRC18 TNS1 TNXB TOB1 TOGARAM2 TOMM20L TOMM20P2 TOMM40 TOMM6 TONSL TOP3B TOPORS TOR1AIP1 TOX-DT TOX2 TPD52 TPGS2 TPH1 TPST1 TPTEP1 TRA2B
TRAJ32 TRAJ34 TRAJ36 TRAJ46 TRAJ47 TRAJ53 TRAJ54 TRAJ56 TRAJ57 TRAPPC12 TRAPPC2 TRAPPC3L TRAPPC6B TRAPPC8 TRAPPC9 TRBV23OR9-2 TRD-AS1 TREML4 TRGV7 TRIM2 TRIM27 TRIM28 TRIM36 TRIM39 TRIM4
TRIM45 TRIM54 TRIM67 TRIO TRIQK TRMT112P8 TRPA1 TRPC3 TRPM1 TRPM8 TRPV4 TSC22D1 TSC22D2 TSEN34 TSGA10 TSPAN18 TSPAN33 TSPAN5 TSPAN7 TSPAN8 TSSK6 TTBK1 TTBK2 TTC14 TTC14-DT
TTC3-AS1 TTC39C TTC39C-AS1 TTC41P TTI2 TTLL12 TTLL7 TTLL8 TTLL9 TTPAL TTYH1 TUBA1A TUBA1B TUBA1C TUBA3FP TUBAP14 TUFT1 TWF1 TWNK TXNDC12 TXNDC15 TXNDC9 TXNRD1 TXNRD2 U62317.3
UBB UBE2E1 UBE2F UBE2F-SCLY UBE2H UBE2Q1 UBE2V1P4 UBE2Z UBE4B UBP1 UBR1 UBXN2A UBXN6 UBXN8 UGT1A9 UGT2A2 ULBP1 ULK2 UMODL1 UNC13A UNC5B UNC5B-AS1 UNCX URB1 UROD
USH1C USP13 USP31 USP40 USP44 USP48 USP54 USP6NL UST UTS2 VARS2 VASH1 VAT1L Vault-3 VAV3 VAV3-AS1 VCAN VCF2 VDAC3 VDR VEGFA VEGFD VEPH1 VEZT VGLL2
VGLL4 VHL VINAC1P VKORC1 VN1R18P VNN2 VPS13C VPS41 VPS45 VPS51P10 VPS52 VPS72 VPS8 VRTN VSNL1 VSTM5 VSX1 VTCN1 VTRNA2-1 VWA2 VWF VXN WASHC2A WASHC4 WBP2NL
WDFY1 WDFY2 WDFY4 WDR11 WDR11-DT WDR59 WDR62 WDR86 WDR89 WEE2-AS1 WFDC1 WFDC12 WHR1 WNK2 WNT16 WNT7A WRAP73 WT1 WT1-AS WWOX WWTR1 XG XIAPP3 XKR4 XKR9
XPC XPNPEP2 XPO6 XPO7 XPOTP1 XPR1 XRCC5 XYLB XYLT1 YAE1 YIF1B YLPM1 YPEL3 YPEL5 YPEL5P2 YWHAB YY1 Y_RNA Z97205.2 ZBED3-AS1 ZBP1 ZBTB17 ZBTB18 ZBTB32 ZBTB35
ZBTB43 ZBTB45 ZBTB48 ZBTB7C ZBTB8B ZC3H12C ZC3H13 ZC3H15 ZC3H4 ZC3H7B ZC3H8 ZC3HAV1 ZCCHC13 ZCCHC4 ZCWPW1 ZDBF2 ZDHHC1 ZDHHC2 ZDHHC22 ZDHHC7 ZEB1 ZEB1-AS1 ZFAND3 ZFAND4 ZFHX3
ZFHX4 ZFHX4-AS1 ZFP64 ZFPM2 ZFYVE1 ZFYVE19 ZIC1 ZIC2 ZIC4 ZKSCAN8 ZMIZ1 ZMIZ1-AS1 ZMYM6 ZMYND11 ZMYND15 ZNF100 ZNF101P2 ZNF112 ZNF114 ZNF14 ZNF148 ZNF200 ZNF225 ZNF225-AS1 ZNF236
ZNF280D ZNF282 ZNF318 ZNF335 ZNF383 ZNF385D ZNF385D-AS2 ZNF391 ZNF408 ZNF41 ZNF418 ZNF423 ZNF451 ZNF488 ZNF490 ZNF491 ZNF503-AS1 ZNF503-AS2 ZNF521 ZNF525 ZNF527 ZNF532 ZNF536 ZNF559 ZNF559-ZNF177
ZNF561 ZNF561-AS1 ZNF563 ZNF569 ZNF57 ZNF570 ZNF608 ZNF609 ZNF638 ZNF662 ZNF664 ZNF687 ZNF702P ZNF704 ZNF705A ZNF74 ZNF773 ZNF775 ZNF79 ZNF800 ZNF804B ZNF843 ZNF845 ZNRF1 ZNRF3
ZP2 ZSCAN5B ZSCAN5C ZUP1 ZW10
